Disease: growth hormone insensitivity syndrome with immune dysregulation 1
Species: Xenopus laevis
Database: Alliance of Genome Resources disease annotations
Description: A syndrome that is characterized by short stature due to insensitivity to growth hormone and that has material basis in homozygous mutation in the STAT5B gene on chromosome 17q21.
Identifier: DOID:0080836
Synonyms: GHISID1; growth hormone insensitivity due to postreceptor defect; growth hormone insensitivity syndrome with immune dysregulation 1, autosomal recessive; growth hormone insensitivity with immune dysregulation 1; growth hormone insensitivity with immune dysregulation 1, autosomal recessive; growth hormone insensitivity with immunodeficiency
Parent terms: is a autosomal recessive disease; is a Growth Hormone Insensitivity with Immune Dysregulation
Evidence codes: IEA electronic annotation

Associated genes (2):
- stat5b.L (signal transducer and activator of transcription 5B L homeolog): implicated via orthology, IEA based on STAT5B (Hsa)
- stat5b.S (signal transducer and activator of transcription 5B S homeolog): implicated via orthology, IEA based on STAT5B (Hsa)
